microRNA set: tryptophan metabolic process (GO:0006568)
Species: Mus musculus
Database: miEAA, GO Annotations indirect mature

microRNAs (9):
mmu-miR-124-3p mmu-miR-15a-5p mmu-miR-1b-5p mmu-miR-466b-3p mmu-miR-466c-3p mmu-miR-466f-3p mmu-miR-466m-3p mmu-miR-466o-3p mmu-miR-466p-3p
